Relations of Homo sapiens AOC4P in curated interaction databases, through Pathway Commons

AOC4P interacts with UHRF1 (BioGRID) [PMID 26768845].